Transcription factor: TFDP1 (transcription factor Dp-1) (part 2 of 2)
Species: Homo sapiens
Database: TFLink, small- and large-scale evidence

Targets, continued:
RNF145 AIDA PCED1B SHF TRIM41 EIF3J LGR6 ZBED11 GALC TVP23B HNRNPD BOLA1 ZHX2 MEAF6 MRPL44 GUCD1 RARG KDSR CNOT12 BLOC1S5 GNS RBM6 TGIF1 RASSF1 RABIF
PKP4 SLC16A13 CEP55 TMEM209 TXNL1 ACTN2 TMEM248 ARL14EP CDK19 IGF2BP2 PTPRG DLD PCBP2 SDHA TSEN34 RAB40C EXOSC5 TSSK6 CYB5R5 PRMT6 KHDC4 BLVRB KIN MYNN PDK1
ZNF746 CYC1 STIMATE-MUSTN1 POLQ PPP2R1A PLS1 RPS11 VTA1 SHLD2 COQ10A CEP95 PDE3B PACC1 STON2 IGFL4 EOLA2 TRAPPC10 PTPRA TLK1 FCHO2 GAS2L3 CCNB1 BNIP3 CSRNP1 QARS1
KASH5 SOD2 FSAF1 SNX1 SLC25A28 ARMC10 WSB2 LONP1 ATG3 CDC23 MECP2 TTLL1 AMDHD1 HNRNPR ZNF436 SLC25A32 DCUN1D5 TIMCC RTTN CACNA1E TSG101 CENPK TIMM17A EMC8 SYCE3
MIR9-1HG RPS6KC1 BARHL1 CCP110 AREG SDHAF3 TMSB15B TCAF1 MCRS1 VPS52 MTF2 CARS1 BMP1 PPP2R2D KIAA0586 RPS10 RPS27L MICB BCR PNN FANCM ATXN7 PRKRIP1 CLCF1 BAMBI
PPP1R10 ELL BUB1 TMCO6 TUBA1B CEP57L1 MFSD6 CFL1 SPEF1 HAT1 SLC15A4 YEATS2 CNTN5 STK10 ST20 ALG5 PSMA8 CEP112 RIC8B ZNF66 INAFM1 QTRT2 PLSCR4 PLOD3 LTV1
DIMT1 ALG8 GARNL3 LZIC HS3ST2 NECAP2 BRF2 C19orf73 TINF2 TMEM179B RB1 GRAMD2A ATP8B3 AP5S1 STK40 SLCO4C1 TRAIP CERT1 CISH SEPTIN6 IGLV3-12 TJP2 TULP1 CDC14A CAPRIN2
LRPPRC TET3 FBXO33 DLX2 YIPF6 TOP3A CNOT3 CKAP2 DHCR7 GPRC5B MFF CCDC188 GCSH HES6 KIFC2 RBBP7 USP54 GATM UBXN8 AXIN1 SLC12A7 FKBP1A THEM6 CANX PAFAH2
WNK1 LUC7L2 DNAJA2 URGCP SERTAD2 CHEK1 RBM10 ITCH HUNK NELFB HECA SMCHD1 EIF3G MRPL3 SMARCD1 EXTL3 FRMPD1 DIP2C TRNT1 ZC3H6 TMEM263 CNOT1 ARHGEF12 TOR2A GALNT11
RNF20 PFKM DCTN2 IFNGR1 TRIP6 CEP120 RUNDC3B SGTA EAF2 UCK1 SMC6 CTSF SPRING UBAC1 GLCCI1 GDPD1 NUP42 TMEM143 DERL1 LUC7L COPS3 PC CLSPN TTC21A CPD
RPLP1 ATP11A DYRK1B ETFRF1 ZNF670 SNW1 FASTKD1 ADGRG6 PRPF8 PNPLA7 RAB40B MRPS24 CITED1 HS3ST3B1 CCSER2 C12orf43 RTN4IP1 SMIM8 SH2D6 AQR LARS2 SYTL1 CLPB GLO1 UXS1
TRIM63 USF1 RPGRIP1 PEF1 RIC1 VPS25 SORT1 IWS1 CAPZB C17orf113 ATG4D SERPINI1 PSCA LYL1 ERN1 NAA38 DUSP3 SNRPA1 MFAP1 GDE1 CRIPT ACLY NUP188 JOSD1 ZMIZ1
ZNF678 CSNK1E ZNF28 DHFR2 FKBP15 CDK5RAP3 MORF4L1 TBC1D8 RNMT DEGS1 GTF2H4 SMC1B SPTY2D1 PCGF5 MCM2 TIMM21 TNFSF10 PLEKHG4 GOPC ZNF354B THAP9 NMRAL1 CANT1 TEX19 CATSPERG
KIAA1586 STIM1 ASH2L KCNA2 SLC38A12 CCDC18 SP8 RPL13 ACBD7 ASB16 H2AZ2 PSMG2 PPM1E METTL25B MINDY2 GEMIN4 MCM8 FAM217B FOXA3 GDF5 INCENP DUSP6 ADCK2 TXNRD1 OGDHL
PLAA TMEM39A KLF2 TUBA4A LSM12 FUT8 TRAPPC12 SMAD3 HAPSTR1 TDRD3 LAMA3 DAO KLHL18 ATP13A4 ZDHHC7 RNF43 HNRNPA0 SLC12A8 ZC3H11D NPM3 ERAL1 FKBPL CCDC148 DPYSL5 NBL1
SRP54 SLCO4A1 FAR2 ADAM19 NUP107 STAT5B SERBP1 ZGRF1 FAM228B ZNF697 FOXN2 CCNG2 FAM174B ECPAS ATR DYNLRB2 NOTCH1 SPIN1 USP3 CISD1 MPHOSPH8 LRP3 ZAR1L LOC730098 SEC13
HSF2 CCDC47 TEX9 HMSD CRBN CTCF PLA2G6 ARV1 MAN1A2 MNMIP1 NDUFAB1 POLR3C MAP2K2 ACOX1 PPP1R15A TIA1 CCDC69 PKN2 SPI1 CTF1 BCS1L FAM78A COPA CCDC107 OGFOD2
MSMO1 ZNF30 CLIP2 FBXO34 DYNC2LI1 HIF1A TMEM126A CHD6 TIMM13 RNFT2 SSH1 LOXL3 LYPLA1 HASPIN CAMTA1 EEF1B2 NRROS PSMC4 RGS10 ETV5 PRPSAP1 CBX3 SLC27A5 AGAP1 RCC1
SRSF4 TMEM117 CDV3 WWC2 AKIP1 CALU STK25 RPL22L1 GSTO2 ZBTB33 PTPMT1 ALDH1L2 ZC3H3 TMEM14B TSEN15 STXBP5L GGA1 YEATS4 CYB561A3 PGRMC2 PNPT1 MORN3 SLC31A1 SEPTIN5 RFX5
FADD ADAT3 TEX10 HERPUD2 OSBPL2 LRWD1 ELK1 ZNF343 FLYWCH1 KIF1C EIF3F TACC1 TMC7 SARS1 SLC16A6 BCL2L2 CEP250 DTNBP1 CCRL2 IQCB1 ETV2 DAPK1 CDK10 ALG10B ANTXRL
CDPF1 WDR87 HYKK TBC1D20 USH1G KXD1 SLC9A7 MCCC2 H4C1 MRPL16 PRKRA SPMIP6 RNF166 GNL1 MYO9B TRIP4 TOMM6 TRAF4 JMY PARD6A ASNS GSK3B GLT8D1 MTOR ADAM10
POLR1E ZNF518B ARNT RAB11A YRDC METTL21A KCTD21 STK4 MIMS1 ZNF521 DHX8 ATP7A ANKRD46 GSTM4 CAMLG RELL1 QKI HAGHL PCDH1 PRIM2 PARP11 CFAP119 MKNK2 MTR SCN8A
CHCHD6 SLC43A3 TCTN1 TREX1 ITSN1 NDUFAF5 ZNF83 FAAH TRIO HHEX SPOUT1 NAPA ALKBH2 KCTD7 TMEM35B EIF1AX MBOAT1 ZBTB35 COMT VPS26C DRAM2 AP4E1 DYNC2I2 SCNM1 RPL3L
CDC25C TSPAN12 MIIP ZNF397 CDCA5 ATP6V1E1 ARID3B MYBL1 TMEM80 MANEAL TRMT5 SERPINB8 C1QTNF6 PKN3 CCDC110 TYW2 DHX34 THOC2 COPG1 GPRC5A GON7 CDK1 TPI1 MFSD1 CHD3
DLEU1 PPP4R2 EIPR1 HMG20B PPP2R5A TRNAU1AP RSPH14 FRS3 MED22 TMEM170B PARD3B UMAD1 ZNF277 C9orf85 MGAT5B PRDX4 UCKL1 FATE1 NUP160 EHD2 AARS1 WSCD1 TAF6 SLC37A3 ENHO
SLX4IP FGFR2 SRA1 RRP1B SLC35B4 SUPT5H BCL2L12 COX17 MOB4 BRWD1 YWHAQ ANP32B CNOT2 SMIM10L1 AFMID ZNF268 FNBP1 MED29 RPS6 CEP135 TP73 DGUOK ERICH6 AKAP10 CDKAL1
IER5L CBX6 VLDLR XKR9 BZW1 PRMT2 PCIF1 TMEM218 FASTK NOP14 CSTF1 SPICE1 PPP2R5B CHP1 ZNF530 GSPT1 GLB1 PSMA3 RETREG2 MCAT FAF2 SERF2 CHD1L RNF149 ARIH1
UCHL5 PRPF6 OSBPL9 NEIL3 ALKBH6 BBIP1 COPS6 CCNYL1 TSPOAP1 USP43 SLC7A1 STX11 FARP2 PER3 TMED7 SMDT1 GLMN IBA57 NENF HIKESHI ZNF627 FADS2 POLR2L PPIL3 CCAR2
EIF2S3 GPR19 HMGXB3 TECR HCFC2 NRBF2 LARP4B SYVN1 STK26 THNSL1 INO80 MPP1 LCA5L CC2D1A ALG11 SEH1L SMG7 FAM168A ZNF451 CTTN CENPA HES4 SDHB LRRC27 UTP3
GPAA1 ZNF624 SLC6A19 SLC25A33 FAM53A ACO1 ATP8B1 RFK DNAJC9 BCAS2 FOSL1 PIGA BCAS4 NOP10 POLD1 FMN2 PHB2 ZDHHC13 CCDC191 PANK3 RSRC2 NAA25 STXBP2 GTF2I CARD8
C6orf136 OSMR COPS8 TTF2 ZBED3 POLG SRSF11 MICALL1 DRC3 MAP3K11 ZNF845 C8orf44 OBSL1 ERI3 HINT3 RAMAC G6PC3 SUZ12 SH3BP1 PARD6B ZNF2 SPATS2 CENPQ ELF4 CHTF8
DEF8 CRABP2 NBEAL1 XAB2 RFX2 IFNAR1 NDUFS2 TCF15 ARL6IP1 TRIM52 CRLS1 DROSHA SMPD4 RBM12B E2F7 CAT CDK5RAP2 ALKBH5 AKR1E2 THAP12 MARS1 MTX3 VHL TSPAN10 SLFN12L
AFF4 HLA-DMA PHF8 SYPL1 KITLG NTAQ1 SNRPD2 IKZF5 SSRP1 NSDHL GLOD4 FAM234A NUP93 PLSCR1 ZNF593 UGGT2 EIF2S2 IFT54 ORMDL2 EFHD2 AGK MAPK7 MTA2 SUCLG1 IL23A
CDH3 USP12 NFS1 SKAP2 ATAD2B FBXO9 TRPT1 DISC1 SVIL UBQLN1 SEC61G P4HTM SPRTN SUMO1 CDK9 ENOX2 RBM15B VWDE ZNF266 ALOX5 TSSK3 JRKL AZIN2 CEP70 SLC30A7
RAB11B TOMM34 ZNF672 PARP12 MYL6B LMNTD2 COPS7B COQ5 MXI1 MCUB NUP210 TPD52L2 NADK2 NR6A1 USP31 DIS3L2 ZMYND10 ACO2 CXADR ZNF783 DFFB UBALD2 CTDSPL PSIP1 PMF1
POLR2H PTRHD1 RAD51 BLMH ACTN3 RNASEH2A ENO3 ABCB7 IRF2BPL STRIP1 PRAF2 PSMA5 RPTOR LRRC34 ZNF653 LAMB2 UGT8 CENPS-CORT ARHGAP27 RXRB ZNRF2 PPARA GTF2F2 INTS6 MLH3
ADAMTSL5 DCTN3 CYSRT1 ABHD11 HMGN1 EXOC5 SCD5 SDF2 RNF167 NOP53 RPS13 ACER2 MZF1 RAD23B VPS36 SPSB3 WDR45 PIH1D2 NOS1AP OGG1 LOC645967 HP1BP3 ZNF438 CA8 XPO1
ACAD9 CDK2 FAM221A PDLIM1 IQCE CATSPERD RAD18 DEDD2 BMP2K SHROOM1 AIMP2 TSEN54 MBLAC1 FOXO1 EXOC2 RIOX1 ERI2 CDCA7 TBC1D4 GLYCTK MIB2 GLI1 EDEM3 CFAP58 GAR1
ITGB1BP1 UVSSA SPRYD4 DNAJC30 KCNQ4 RHBDD2 TGFB1 TBC1D5 MRPL12 BTBD10 DHODH PRKN GLRA1 MDN1 MOXD1 SLC26A4 XXYLT1 TENT4A ARPP19 SYT10 ZNF32 ACTB WASF2 AHCTF1 CNTROB
PSMG4 TP53INP1 IPO11 MAVS KIF9 ST8SIA5 PSMB8 SEC11A FBXO46 PANK4 NPEPPS CLSTN1 CCDC97 SMG9 UBOX5 EDEM1 LRRC49 KEAP1 ADGRB3 LRRC61 REM1 TMEM123 SLC39A13 EPHA7 KICS2
MAN1B1 HNRNPH3 SFTPA1 BBS7 AAK1 ARHGAP4 TPRA1 NDUFAF7 RPRD2 BRCA1 ATG5 FARSB CCDC8 PDLIM5 LCORL CIAO1 TMEM177 PDIA3 ZEB1 ZNF839 AMFR KDM3B CTNNBIP1 RIBC1 ZFP69
SETD6 HJURP NEU1 GCA FAM161B SOST METRN RBBP8 RAVER1 SEC23A TK1 RPL18 AKR1D1 CACNB4 SLC30A8 GNL3 MVK CD47 METAP1 CLK3 SSR1 WHR1 C19orf12 ZNF674 TPK1
EFCAB7 AAMP HMGCS1 FBXO30 UBE2D4 SLC35B2 FAM76B GALE REL SUV39H2 B3GNT5 TRAPPC14 PTS ARAP3 RANGAP1 MRPS34 AFG3L2 DOLPP1 RBFOX2 HID1 CNTN4 DIPK2A TIGD2 AKR1A1 RAB1B
TMEM106C MEIS2 SMAD5 SPATA4 ERO1B SRRD ATP6V1G2 DYNC1H1 BIRC3 ERBB2 WBP2NL VPS26B GPAT3 B3GNT4 LRP2BP RHEBL1 PCNT EIF4E2 RPN1 MAP3K4 CBFA2T2 TTC22 PNISR FXYD7 EIF3D
TAF11 MLH1 DMC1 ZNF324B UBXN2B USF3 ANKRD52 CSPP1 PRDX5 ARHGEF6 BLTP1 TRIM45 PIERCE1 CCND2 MICU1 PRCP TMEM208 MUTYH NF2 ELOVL4 LIAT1 ACD TNFSF9 NSMCE2 MRPS25
CHD4 BBS4 SPG7 LAP3 KTI12 POLR3H ZNF257 CDK6 HERC3 EHBP1L1 CRACD DHX40 EBAG9 CUL3 VPS13C RUBCN ADAM11 BRIX1 RNASE4 TAF4 KANK2 CENPB LETM1 SQLE MESD
ARHGAP31 COCH SSBP4 RCCD1 ISG15 ZNF513 FAM193A CRYBG2 SDR39U1 PLA2G4D KHK PRRC2B MBOAT2 INTS15 HIRA SPPL2A DTWD1 PAQR3 RNF32 WDR44 H2BC15 TAF4B SP1 RPS9 SSR3
UBA6 MBTD1 MIDN ZNF544 MPP2 NEK11 CDKN2C CENPU C9orf78 TESK2 ZC3HC1 HSPB6 CEP19 NFIL3 MELTF PLAAT4 PTPRU NFKB1 PTPN1 TPGS1 C3orf80 ZNF740 ZNF236 COL4A2 SYNE2
SGCE NEMP1 PAN2 MRRF SLFN5 TAF1D DHX9 DCAF15 NEURL3 MTIF2 SKIC8 THUMPD1 CLPP AIM2 PIGK AHI1 E4F1 RIPOR3 ATP5MF-PTCD1 UEVLD VPS26A SWI5 C22orf39 PPIL4 SLC24A4
PMS1 ZNF589 DTL TRIM36 CLCN7 CDT1 GPANK1 EMC1 AGTPBP1 CENPF PRKD1 NUDT9 TRAF2 KDM2A CFAP20 FOXA1 RBM4 ITGB4 DEK ANK3 ELOF1 ANO8 INKA1 PA2G4 SIK3
TTK BBOF1 CLCN3 UBE2C TMEM170A CEP170 RFC2 CASTOR3P IFT57 C18orf54 MVD MNX1 NDUFA11 DSCR8 DOCK9 ZGPAT CHCHD1 DNAJC11 ATP8A1 SLC25A23 CCDC6 WDR90 DIDO1 TEFM KIAA1671
GLIPR1L2 C4orf46 BRK1 ACTR1B KCNK5 FLOT1 ORC3 HSPA4L SLC22A4 GTF2E1 HEATR1 HACL2 HSPE1-MOB4 GMDS MAST1 TGFBR3L RPP40 ZNF48 IFNAR2 YWHAE HCN2 UGCG ANKRD18A EIF2AK3 ATPAF1
VPS4B ZBTB26 SERTAD1 TRAPPC9 TBX1 RPL15 ARHGEF3 DDX47 TMEM245 ATP23 WDR89 AMIGO1 TDG URB2 LZTR1 NLK TAF15 SMARCC1 DDX59 CELSR2 TSACC MAPK14 MCFD2 CRY2 DPH3
AMPD2 IFRD1 DDX23 LTO1 MFGE8 DEPDC4 MED4 CYP4V2 TMEM106B STARD10 DDX6 ADAP2 UBAP2L LYRM4 DFFA SAE1 OSBPL1A RPL17-C18orf32 SYP DNAAF6 EPHB3 PKMYT1 HLCS BAX CDCA4
PBK SRP68 VPS50 SPCS3 YTHDC2 CDON GABRE GANC SH2B1 C19orf38 S100PBP HAX1 TNFRSF18 ARRB2 ZNF428 RHD RASIP1 TTLL13 IL17RB CLUH MTMR12 TMEM79 GTF3A ACAT2 LSM8
UBB RBCK1 TES BRD7 CCDC127 CBFA2T3 WDSUB1 LGI4 SERPINE2 MAX PKM ARHGAP5 PSMB9 RHBDD3 ACBD4 LRRC8C RNF144A PGBD4 DGAT1 LRRC47 RAB3GAP2 TTC23L IL6R PRND MRPS30
FMNL3 KLHL26 CLVS1 KDELR2 IZUMO4 GLIPR1L1 TMEM238 SLC25A1 TLDC2 RBM18 TFAP2A SAR1B ZNF592 DBF4B DNMT3A PIP4K2A RTN4R TALDO1 MAP3K15 ANKMY1 STX4 PDHX KCNH8 BCL10 ZKSCAN8
CENPI CEP57 PFDN2 DCBLD2 COX20 MAP3K5 CEP63 FERMT1 HABP4 ZNF713 RAI14 COMMD9 UBE2H GID4 FBXL20 MRPS33 MARCKS RNF103 TMEM217 DDX11 USP4 TSR3 TEDC1 NME2 EIF4A2
NBPF12 ETFA NOD1 RGS12 PRRG2 AKAP1 NUDT1 ZNF680 RNF126 ZNF780A BTK NSMCE4A PSMD6 UGGT1 ENGASE TENT5A RPAP3 IGLV3-16 HTR6 MANF TRIM26 MAP3K13 ADPGK GXYLT1 RGS19
ODAD1 HMGXB4 CEMP1 DMTF1 PIGP BPGM STMN3 C1orf35 CRLF3 SLC12A4 AGA TRIM39 ME2 H2BC5 R3HDM1 RAB29 BORA FKBP8 MUL1 APLF PMM1 HCCS FAM111A WDR18 ESRRB
TRIR HSP90B1 SOD1 MEF2A RPS24 TMEM254 COX14 SLC22A5 ZCCHC18 RPAIN NFKBIA PTBP1 PBRM1 TRAF6 TSLIG3C MED12L PSMC3 NR3C1 PI4KA PLA2G12A EXD3 FARS2 CLDN12 BRI3 C1GALT1
ANKLE2 CDK8 BTF3 C19orf48P DPY19L4 FKBP4 HOXB3 KCNAB2 CDKN1B PCNX4 LMTK2 INIP CEP78 ELP5 KIF14 CISD2 FOXO6 ACVR2B TMEM60 SLC7A11 TMBIM4 ATP8B2 INAVA ABCF2 HRAS
CCNA2 TNFAIP8 TPRKB FAM124A ADAMTS15 PWWP3A DGCR6L PDRG1 TULP4 KBTBD7 ZNF500 CPSF3 DDX55 ERGIC1 PARP9 SAV1 CDC16 BICD2 SERGEF CAMK2N2 IFRD2 TCF12 MTMR10 CIITA WDR43
UBE3A STOML1 TMTC4 STPG2 AMACR BTRC HEXIM1 LIN54 CBX2 MBNL1 PRPF3 EPHA4 ARHGAP11B STMN1 KIFBP SAP30 ATP9B RFXANK RNF213 NFYB PRCC KLHL36 MSH3 STX5 MTBP
MCM6 STK35 PTGR3 DLL1 L3HYPDH DHRS4L2 MEAK7 ATP6V0C MIGA2 HRK DLX3 CNOT8 TBXAS1 CHLSN CPT2 PCNP SPAG4 MCM10 SBF1 XPOT IL6ST USP47 KLF1 GGACT MEF2D
POU2AF1 YWHAH KLF16 NCBP2L STXBP3 ZDHHC24 AZIN1 CBLL1 NUMBL DERA TTC32 SH2B3 USP22 DUSP14 GINS4 TMEM242 C3orf52 RTN4 DNAAF19 C17orf58 HELB MAPK8 TRIM5 HPF1 AKIRIN2
NUP62CL ZNF407 CDR2L SIGMAR1 MCRIP2 MIER1 CD200 JUND PDLIM3 TIPARP DMRT2 USF2 CCDC28A FBXW7 TRIM27 CRADD CPAP ASB3 NR1D1 RHEB RPL14 PPP1R7 OXNAD1 ZNF219 TBC1D13
TPCN1 NSD1 WIPI2 SH3BGRL3 DNAJB14 KDM4C RCHY1 NAGA MRTO4 STAT3 STIMATE TMCO4 CYB561D2 BUD31 RPE CXorf58 TSTD2 GDI2 RAB24 SNX18 SBNO1 DYNLT2 MTRES1 NUDT16 CIT
BIRC6 RPGR CDC42SE2 POLRMT EML6 PPM1F CSRP2 ATF7 UBR2 BNIP1 CENPP C11orf68 SNX17 IGSF9 PACSIN3 LINC03040 GCFC2 RPL10 DACT3 ZNF10 SESTD1 SRGAP3 MAP3K6 CCDC25 PRDM8
EFNA3 WWC3 SUPT16H SBNO2 SNRPE NOM1 SYNGR4 ACOX3 PHYH KIAA1143 SNRPA RGL1 PHKG2 GNAI2 TERB1 ZMYM4 RAB9B DDX46 CYTH3 ZNF329 EZH2 ARAP1 SLC35F3 BRD3 RPS6KA3
NUDCD3 TNKS2 PTCRA TMA7 SRR EZR SPAST ADNP EIF4ENIF1 ARFRP1 CWC27 RSPH6A OTUB1 KDM1A NOB1 ENTPD7 ALOXE3 SLC5A2 RPS15 SGPL1 PTDSS2 TFG ORC6 SMIM1 ARPC5
FOSB ELOB BMPR1A ZBTB34 APOOL POLE2 SLC10A7 CAND2 EML4 PRKAB2 SGSM1 PUF60 NDUFA6 MED20 INSIG1 RFFL PLLP ARL6IP6 TMEM238L TUBA3C RRP9 MARCHF5 MPZL2 SMARCAL1 ATG16L2
PPP3CC ANAPC1 ARMC6 MTF1 IFT70B TMEM52 KCMF1 ENTPD4 IAH1 SLC68A1 RDH10 ARMH4 ICMT RGS3 FZD8 CWC22 MAF1 VCF2 PIP5K1B NPM1 SRRT KLHL2 GLIPR2 TMEM97 SEC22A
ZNF562 SEC23B INO80E HNRNPH2 TSNAXIP1 CCND3 MIMS2 SLC35F2 GLTP HSD17B4 MBLAC2 CAPN5 MAML2 PFKL FASN TFB1M GATB CAV1 SLC67A1 ARMH1 NPRL2 FHAD1 C3orf70 GNAZ PTBP3
GNB4 PRR14 WDR97 SH3GL1 FZD4 CDKN2D XRN1 PPP2R2B PRPS1 EFCAB12 ANKRD6 SCARA5 PPP4R3B SKA2 ZFTRAF1 ZNF107 CSNK1G3 ETNK1 MPHOSPH6 ADAT2 ZNF644 CCDC38 FANCD2 ADAMTS14 C2CD2L
PPIA AARS2 ESD SPINDOC CLIC1 SPG11 HAGH KAT14 HPRT1 ZFYVE28 C3orf86P ECE1 ZNF212 HOMEZ LCLAT1 DOK1 OSR2 ADORA2A MED16 AGBL5 PJA2 YWHAB CACYBP CDK5 NELFCD
HMMR TFEB HLA-F INPP5K CDCA2 CEACAM7 ABCE1 MKI67 PITPNA BRI3BP PHOSPHO1 SFPQ WDR4 ECT2 TBC1D9B SLC2A11 SYNRG HMGB3 TMED9 ASAP3 EVI5 MRGBP GPX1 TERF1 NR4A2
HYLS1 MRPL34 SFI1 NUDT21 ADI1 TBCD KCNMB4 RLIM NRDE2 HM13 H2BC17 HIPK2 NOP16 ZXDC TBK1 SENP2 GART WSCD2 LRBA FAM120AOS PTK2B NUCB2 EDC4 HCFC1 ZNF445
AP4S1 DSCAML1 PAGE2B KCNS3 BANF1 WBP4 EEF1AKMT1 POLR2J3 MDM4 PAFAH1B3 C21orf91 MYG1 UBE2T C1orf210 MAST4 TRMU SAMD4B ETV4 GCC1 DTX3L SNAPC5 NIFK PROSER1 FAT1 MYO1D
FAXDC2 GUK1 PFDN4 PTMA ZNF548 FNDC8 VMA21 NAV2 AP4B1 GYS1 VAMP1 COIL KHDC1 MAT2B HES1 LIMS1 BNIP3L TWNK IGSF23 IER5 RLF WDR54 DCP1B SNX5 SLC25A5
MEGF10 MCIDAS NSUN5 PERP ZMYM5 SMIM7 NUSAP1 CHCHD5 THRAP3 IDH1 PDS5A ISOC1 SERINC5 ZNF43 CRIP1 HDGFL2 SLC25A42 ARHGAP45 RBM12 KIF4A APEX2 DTD2 KCND3 TMEM268 ADIPOR1
NUBP2 UQCC5 NIP7 IRGQ SELL MIPOL1 RNF34 CDH24 MGAT3 FBXO31 DLX1 ARPC5L LTF SCG3 KLF10 TBC1D24 MORC2 TIPIN GP1BB PIKFYVE ALYREF ALDH3A2 NDC1 DNM3 SH3D19
PRELID3A TOE1 BLOC1S3 SAAL1 SPSB2 SMARCA2 GSS USP48 PIEZO1 MAP1LC3B ELK4 RRM2B PIGW AUNIP CTBP1 ADAM23 ZNF217 HOMER2 TAF12 FAM162A ETFDH GATAD2B BRD2 HYCC1 CHD7
PSME3 VSTM4 NUDT13 ETS2 PDE8A GOLIM4 CXXC1 BTBD7 TM9SF2 GNL3L TMA16 CCT4 RNF214 ERCC8 METTL4 MPLKIP LRRC74B BNIP2 KRR1 MAD2L1BP ISM1 RYK NCSTN PTK2 OSGIN2
FBXL9P TMEM68 MAP2K1 RGS7 FLVCR1 ATXN7L3 EI24 LEKR1 KATNIP PEAR1 CRELD2 MTERF3 CADM1 RNF157 KMT5A CFAP69 SEC14L1 SS18 TIMM9 TIMM8A CDCA7L CDKN3 CYB5A FANCA HOXA10
CEBPZ ELOVL3 PABPC1L PRDM2 WARS1 KDM4D ZNF280B DIP2B ZNF576 CREBZF HPSE MAN2B2 FHL2 FUZ RINT1 CNPY2 PXMP2 HCN3 TACC3 SEPTIN11 SLU7 VCPKMT SHPRH LRRC56 TMPO
MON2 MRPL38 ATF5 DEF6 LRP10 HMG20A ACAD8 ARG2 STX2 ADHFE1 RPS19BP1 FAM133B MGRN1 STX1A DLL4 ITK BPTF ELAPOR1 SUMF2 ONECUT1 RTKN2 MRPL51 UTP6 PI4K2B LRRC37A3
ZNF77 HUS1 VANGL2 TRMT11 GINS2 C11orf24 RNF8 LAMTOR4 IQGAP3 PBX3 RNF5 UBAP2 SPNS1 MBD5 CLIC4 SMIM19 TMEM53 IGLV4-69 SEPTIN7 FSTL4 SLC60A2 SFXN5 ISCU ZNF444 MFSD11
RYBP THAP10 FIS1 STK32C TMEM258 LCOR SKA3 MINK1 GPSM2 TMIE JADE1 SLC5A3 PARG TCFL5 PCBD2 ESS2 EXOSC6 MC1R UBE2O SARAF CASD1 HOXC13 ZBTB7C IQCK NRARP
SLC35A4 NOPCHAP1 MYO5B TIGD4 GTF3C3 TUT4 TMEM14C TRAF7 NPNT ATAD1 COL27A1 HSD17B6 SOAT1 CD63 ABHD14A-ACY1 LPIN3 SVBP EIF2B5 PRDM10 KNOP1 ABITRAM OMA1 CEBPD ODAD3 LAMP3
ARL13B GALNT2 RERE MRPL37 ARMC1 PPP1R9B PAX6 TSPAN3 CHM PTK7 TNFRSF10A CEP131 SOCS3 RAB22A MYO18B PPP1R21 RAB11FIP4 ALDH1B1 IKBIP LRCH3 RFESD RPL5 DMAP1 ALDH18A1 SLC39A3
BKGD GATA1 CFAP53 ZBTB49 PRP4K IMP3 RBMX TBC1D32 PEX14 ARIH2 KAT5 C11orf71 SPACA5 KDM5B JAG1 CNP GALK2 ACSL4 RSL1D1 SLIRP-OT1 SMARCC2 BAD LRIF1 PPP6R3 ETV1
NTRK1 SNU13 PAICS TRIP11 FOXRED1 CLOCK PDGFD H2AC4 XRCC5 ALDH3B1 CEP104 ODAD4 KPNA2 RIN2 PRIMPOL KLF13 PKNOX1 E2F3 BOD1L1 GRK4 METTL15 C6orf120 CEP20 ABHD8 EMP1
SRPK1 WEE1 ERLIN2 ARRDC3 RBM4B FGF22 GOLGA5 MTLN UBC METTL26 ALDH1A2 PHLDA1 SNRPF ADSS2 FNIP2 PRMT7 RACGAP1 CABYR XK CDYL GSE1 NEDD4 BARD1 ZNF547 BCKDHB
HSPBAP1 S100A6 TNFRSF8 ZNF300 HESX1 HIRIP3 SLC20A1 TCOF1 ARID1A LSM7 CYSTM1 RPL36A-HNRNPH2 NDFIP2 LGR5 POLE4 TOR3A SEMA5A ANKRD13C-DT FAM227B CCNB1IP1 PTGES2 PPP2R5D ZNF189 SPAG17 BSND
CLN6 RAB5A SOCS7 YAF2 ABHD12 PIGZ LOC112694756 ALKBH8 HOOK1 BUB1B OTX1 ATG9A SYCP1 GABARAPL1 RBM28 FMO5 ELL3 BAZ2A SLC30A6 DEUP1 SPIDR CNTD1 CDC34 CDK3 STX16
PRRT1 EPHB1 CABLES2 SCN4B SDHAF4 EEIG2 TECPR1 RPP14 VIPR1 DDX42 MCF2L2 RRM1 FOSL2 RNF187 CHRAC1 RNF2 MAPRE3 ASTN2 ZNF215 GPSM3 TTLL5 GNAS DLG3 TPP2 MFAP3L
IGLV3-10 MRPL50 VEGFA CMPK2 ZNF622 CDK13 SLC25A36 KCTD13 STXBP6 ZMAT2 CLK2 CLHC1 H1-2 PLPBP EFHC1 RNF38 ZCCHC8 QNG1 ZNF695 CHORDC1 USP25 GIGYF1 SHOC1 SLC16A10 SLC25A17
DUSP13B FOXJ3 FNDC3B ZFHX2 ATIC LRRC8A NSUN3 ZNF395 DZIP1L GTPBP10 BZW2 ERRFI1 SPAG16 TTI1 DNAJC24 AP1S1 PAWR SMARCD2 DNAJC25 MTERF2 ZNF736 SLC44A1 KANSL3 PSAT1 TRADD
SFR1 TUT1 CUTA PRELID2 PDK2 LINGO1 ASF1B PDCD11 DUSP2 ARL2 APH1B NAA80 PPM1D KLHDC4 FUBP1 DIS3 UNC93B1 FANCB PRSS16 NSMCE3 SYCE1L NFKBIB NUDT19 TLE1 GMEB1
WNK4 ATP2A1 GTF3C6 C14orf39 CTNS TEDC2 BEND3 PRICKLE1 GORAB MSL1 HACE1 SLC6A6 COMTD1 USE1 RBM48 ATP2C1 RBL2 ODC1 DIAPH1 KRT18 NIF3L1 ITGB2 GLRX5 GNPTAB SULT2B1
ANKRD49 FANCE IPO4 FOXJ1 GBX2 TMEM187 TCHP LSG1 RUFY1 SPRED1 DIRAS2 G0S2 TRIM47 CDC7 LDLR ITGB1 MEX3B MED21 RPS6KB2 C2orf81 NUP54 VEZT CLTCL1 PTPRD PPAN
POLR2M SMIM26 GPATCH8 KMT2C SYS1 ZBED1 IPMK GBA1 LARP1B PHF3 SOS2 CNDP2 STYK1 SPAG5 DMPK SLC25A26 TMEM222 REPS1 CIAO3 RPS4X SGTB SIKE1 IGLV3-19 SOX7 SLC25A45
GOLGA7 DVL3 SUGP2 PPP1R18 ESR2 IGFBP7 GHRHR ATP6V1B2 VMA12 SORBS1 PRMT3 NKIRAS1 RAB14 PHF13 KCTD9 AP2B1 GATD1 TMEM219 GUCA2A PCSK7 SUGP1 RPL18A LRP12 P3H1 ILDR1
APAF1 PSMD7 EOGT TMX4 SON TNS1 GSK3A TRIM35 BABAM1 VPS28 CDC73 SEC24C IDE TGDS EPB41L5 PPFIA1 MYBBP1A SOX12 ALG1 TUBB4B P2RY1 DNAAF3 TGFA ZFR NQO2
ADD2 OXSM N4BP1 CEP43 PDE7A YIF1A KBTBD2 FAM216A ZNF613 OTUD1 IGF1R TLCD3B TOP1 ENKD1 PCOLCE NIBAN1 TXNDC16 IVNS1ABP CPLANE2 ARPC1B KCNIP2 RAG1 ITGA7 EPN1 MYO1B
STEAP4 OGFRL1 RPUSD1 DCUN1D3 UBTD1 ZNF730 YIPF2 GVQW3 TCEA1 TEAD4 BBS9 ACKR2 CUEDC2 CCT8 WNT7B MRPL36 LAMTOR5 ESYT3 PHLDA2 MSH2 OXTR MNS1 JKAMP SMIM20 PDZD8
NLRP11 RAD1 RSBN1 PPFIBP2 NLE1 DTNB SPECC1L RDM1 CREG1 SLC16A5 H2AZ1 TFDP1 NRXN1 RPL28 DKC1 TMEM59 CCN1 PRXL2B PAGR1 ENTREP3 CAPN7 UBE2F RAB3A RGS5 ROBO3
ENKUR RALB DDI2 ATG12 EIF2B3 GALNT18 RNF13 OGFOD3 FBXO25 SYNGR2 HDAC2 GMNN EIF5A2 FUS GRIK4 USP39 PIM3 ISOC2 FKBP10 EIF3E GOSR2 WDR33 HEY1 NUF2 HNRNPUL2-BSCL2
H2AC14 RBPJ PAQR8 SPAG9 GABARAP CCDC30 DNA2 SETMAR ESRP2 TRIM44 C5orf22 ARF4 PWP1 RAP2A ZFPL1 ZRANB3 DNAH14 SLTM SMU1 EID1 SLC41A1 ZNF425 MRPS6 ODF2 MANBAL
METTL13 PAF1 AP1S2 TRIM8 ANAPC5 ABRAXAS2 UBE2R2 KATNBL1 TDP1 MYO6 MRPL57 KLHL12 KIF2C EML5 EXO5 MCCC1 SASS6 DNAJB12 NHERF2 MIB1 RSAD1 GIGYF2 ABHD17C ATP6V0D1 HDLBP
SLX4 PHF21A BCL2L13 POGLUT3 IPO9 SLC17A7 PCBP4 PPRC1 OSBP CCT6A FBRS RUFY2 TOR1B KRAS RBPJL CREB3L4 CENPL GDPD5 ARF6 SLC39A8 CENPBD1P RAB11FIP2 CCDC167 SLC35F5 AGTRAP
PCNA HSPA2 ZNF442 CRTC1 LSM6 CNST GFM2 NSMAF TRMT2A GNA13 H6PD FRMD5 RPL37 RTL10 SRF KATNA1 PCDH9 ELOVL7 RGS2 AFG1L CHCHD3 C15orf40 HYOU1 FASTKD5 CYP46A1
IRAK1BP1 NEUROD4 TSR1 TWSG1 PSENEN CASKIN2 SCAND3 LYRM1 MARK4 NDUFA13 NNT PTPN18 RHBDF1 SUMO3 NKRF TBC1D17 ZNF75D VSTM2A NKAPD1 PLPP5 LRRC8B CAPRIN1 CCDC9 EPM2AIP1 YKT6
DPY19L2 DNAAF1 SSU72 AMZ2 FAM131C SEC24B SCARB2 SFXN1 CYB5B RBM14 ITFG2 MRPS15 PNPLA6 DUSP28 FNBP4 GPR160 AKAP17A C2CD4A BRCA2 LRRC14 ATN1 VCL NECTIN2 CASP8 RBBP9
RRP7A GLB1L2 NAPSA AURKAIP1 ENTPD5 SUCO SKP1 FAHD2A MIER2 TMEM203 MGST1 PPP6C PIK3R2 GORASP2 GTF3C5 SLC25A39 PCBP3 ACOT7 NBPF1 RAB21 NDUFC2 RASAL2 KIF11 USP35 CEPT1
WWC1 SDF2L1 RHOT2 ELF1 LSR ALG10 SNX10 CDK14 SPIN4 ATP5F1C MAP4K1 HERPUD1 ADGRF3 JMJD6 GPR37 C1QBP ANKRD40 CDADC1 XRCC4 TIMM44 BBS2 DIABLO PNP DCAF6 SNX19
ACVR1 GAK C5orf24 SLC25A13 SLC25A3 SNRK LETMD1 CLCNKA RMDN3 SAYSD1 UBXN4 IGFBP3 MAPK6 F11R TBC1D22B PHOSPHO2 RAB2A CENPT EEF1E1-BLOC1S5 ATP5PD PRR14L ACTR3 COPZ1 ZNF646 BMF
LPGAT1 PWWP2A DDX18 SPDYC GLRA3 ZNF799 NPDC1 PNRC1 CLK4 LIN9 THOP1 VRK3 RMND1 TPM1 H2AC25 KPNB1 PPIL2 WDR36 MAEA UTP11 FAM89B ATF4 TPRN SLC26A2 PPIP5K2
WRN LAMA4 NUFIP1 R3HCC1L ZNF16 IFT74 PPP1R11 FOXD1 PDE12 MRPS11 SAMSN1 GPC1 CCNDBP1 PLD3 SMC5 LMCD1 PAFAH1B2 RPL26L1 CD164 ZNF408 IL20RB ZNF567 DHRS7B ZNF302 ARHGEF26
ALDH4A1 EIF3K MAMSTR NCDN EFCAB14 SP140 TOP3B TM4SF19 HEMGN SLC39A14 NUTF2 NFE2 CTTNBP2NL MRPS23 ZNF585B NDUFB10 DPF1 GATAD1 SNAI3 EVI2A ZNF321P SMC2 DLAT GFER UTP18
SRSF9 CD22 HNF4A CORO7-PAM16 CYFIP2 ZNF41 ZYG11A MRPL48 TIAL1 NUDT3 JPT2 MAP4K3 MATR3 NYAP1 MYH9 ZNF594 MBOAT7 MTMR4 PRAME WDR81 IFIH1 HSPA14 ADPRS NUDT16L1 DAND5
NRIP3 MED25 TSPYL2 PUM3 BRD4 NAA16 TGFBRAP1 DNAJC25-GNG10 AUP1 PPP2R5E RAB3D VAPB DISP2 FZD7 FEM1B MYADML2 NAPG MPRIP KPNA1 WAPL MAPKAP1 PGAP2 XRCC2 C15orf61 DOLK
POLR3G ZNF675 FAM135A ATP6V0A2 KLHL42 ZFPM2 PEX11A PATZ1 CNOT4 TMEM116 MEF2B E2F1 CWF19L2 ZNF326 DLG4 COL1A1 TADA2B ZC3H18 MAPT PDLIM7 PLK3 MAFA ZNF574 MROH5 ZNF587B
DPH7 RELT SENP3 BAIAP3 VARS2 LRRC42 CCDC138 CARS2 EIF4A1 MTHFS GALNT1 NUP155 RBM5 INSR LMNA TNFRSF10B PDCD10 IGF2R DNAH6 MRPL46 TMEM250 RALGAPA2 PIAS1 ZNF274 ARHGDIA
HIBADH PMS2 PPP1CB FASTKD4 CLASP2 LMAN1 CASK CETN3 RPL7A EPHX1 DPAGT1 MGAT1 OS9 LYSMD1 APEH E2F2 E2F6 TCIRG1 ZNF850 RCBTB2 C6orf89 RANBP2 EGR4 SFXN4 ADAMTS3
ARHGEF11 CTHRC1 CMTR2 EIF4EBP3 TAOK2 PHF23 ZNF611 EHBP1 CC2D2B ARHGAP22 DISP3 NDUFAF8 IFT25 NSUN6 MBTPS1 CASP3 COBLL1 TFB2M EPOR TTLL12 HTT ATP6V0A1 WDR24 RNPC3 ZNF823
CRB2 ROCK2 ATF1 RNASE11 ARRDC2 SELENOK FKBP7 ZBTB1 ZSWIM9 CAB39 RAMP1 DAXX AHSA2P TCP1 NOLC1 DLL3 PRDX1 MCM3 CPNE1 RSPH3 ZC3H12C CORO1A SLC41A3 PDHA1 DSN1
AHCYL2 VMAC RCN2 TMEM167A MTHFD2 SDCCAG8 ZNF398 CITED2 TMEM135 FIGNL1 PPP3R1 CDKL3 NPHP4 PGAP4 HNRNPDL GPN2 TMED2 SETD2 PANX1 RNF138 SH3GL2 IGHMBP2 IRF2 PIH1D1 SIRT6
JARID2 ZNF138 ZNF165 CENPE DTNA TAF6L SLC4A2 NXPE3 UBL4A GMFG P4HA1 PET100 MRPL40 DUT MICOS13 POGK SCML2 PPT1 PLCD3 RBM27 GPR108 CDAN1 TSPAN4 SAR1A TYMS
METTL3 ZNF707 PSMA1 ADK PKIG RCAN1 ZBTB11 NOL9 GPR63 SDHC PRDM15 AANAT SOS1 ZNF738 AMDHD2 ATP1A3 RPS19 ABHD4 SUGCT UBA52 LARP7 SPAG6 REXO4 FAAP20 TOP6BL
TMSB10 GLT8D2 RASGRP1 MTSS2 INPPL1 ZNF404 TEF POC1A ATP6V0B SLC7A6 CAGE1 DYRK4 TRIQK UHRF1 ELMO1 AP3B2 USP53 MAP4 RPL35A RTN3 GALT CUL4B NT5DC1 SPIRE2 CIMIP5
SLC71A2 OCC1 CLCC1 STK11IP CHCT1 DGLUCY DUSP5 VSIG8 RANGRF POFUT2 GRPEL1 FEM1A CRIPAK PITHD1 MRPL45 FXYD5 RBL1 RASSF6 PFAS MRPL24 NCKIPSD LPCAT3 PSMD3 AVPI1 USHBP1
GLS2 KCTD16 IGF2BP1 TMEM14A XRCC3 ANKS3 ABCF3 U2SURP CCDC88C SUMF1 FLT3LG EMP2 NUCKS1 FXR2 OSGEPL1 LRRN1 CEP83 IGF2BP3 ALG6 YTHDF1 SSH2 CDR2 FAF1 EMC4 MZT2B
EXOSC3 CCNE1 AMN1 MGST2 TATDN2 LLPH IMMP1L GTSE1 DDX5 LPIN2 REV3L POLR3K ZC3HAV1 MIS18A GEMIN5 MTNAP1 DIAPH2 XPNPEP1 KIF5B VPS13B TNFRSF1B GARS1 SIRT3 SLC24A1 DNAJC5
HTR5A TSLIG1 ANXA4 ELOC DNAJC17 PIGG LYSMD3 GPX4 FHDC1 SLC3A2 ACTMAP CDC20 ZNF775 NXPH3 EFEMP2 ZNF628 VAPA CD8A DYNLT4 SEC22B COX5B ERGIC3 VPS18 CPEB2 DDX25
NACC1 PPP1R12A RPP30 ABLIM3 FIBP PCYT1A CDC20B DENND4A EBNA1BP2 PPP2R5C OCLN AFG2B AMER1 TAF5L CSTF2 BUD13 RGMB FBXL19 NUCLEOLIN ERBB3 C2orf42 FAM120A AHRR DDX54 DENND4B
NIPAL3 ZWILCH IPO13 VPS35 LRFN4 SNX24 SNRNP48 PRPF40B TRMT44 CENATAC PLCG2 DVL2 TEPSIN DHX15 OSER1 CXXC5 NMI EPM2A PPFIBP1 KCTD20 RAPGEFL1 USP6NL OGFOD1 SNX15 BCOR
NDUFS6 KDM1B METTL1 DUSP1 DCAF17 CD99L2 PARP8 SHROOM3 CCDC7 NAGK TMEM144 RNF113A MAN2C1 SFN CAP1 PPP1R16B EEF1AKMT2 DKKL1 ATP2A2 MYC CPOX TNS3 SUGT1 DIXDC1 ASDURF
RALGPS1 COG2 ICE1 DCAF12 RAB1A CYB5D2 MCEE USP46 CTU1 REX1BD RUNDC1 KIAA1191 MTERF1 IL1R1 VWA5B2 MBD3 PLXNA2 TAB2 DCP2 ARL5A LIPT2 TRIM59 SPATA2 CCT3 DNPH1
ARMC12 DGKH H2AX FFAR4 ORAI1 WFDC2 GLRX2 PTPN2 TSC22D4 PARN RPL27 POLA2 KATNAL1 THOC3 FAM241B FECH C1orf216 TMEM91 POLA1 ZDHHC6 TIGD5 MRPL49 PIGC BAHCC1 CACNA2D4
SF3A2 FAS MSRB1 PRKAR1A STX16-NPEPL1 TRIM6-TRIM34 WDR83OS GNB5 ZFAND6 RPS8 C8orf82 NHERF1 PMPCA DCK WWTR1 SNAPC3 SPCS1 FBXO6 NSD3 WRNIP1 ERLIN1 OSCP1 GGT1 KCNK13 BIRC7
DRAM1 RAB34 NCLN CHMP2A ZNF502 EIF2A DENND2D HNRNPF PIWIL4 ACTR1A CFAP221 EIF2B4 ZNF180 FASTKD3 TMEM237 TUBB SLC27A2 TCF7L1 ZFP36L2 EPDR1 ASAP1 RAD51AP1 CFDP1 NCOA2 ARB2A
DRG1 PECAM1 TMEM214 NTMT1 GDF15 ZC3H10 THAP11 REEP4 DHPS ACER3 DST NME6 IFI16 ZNF580 LDB1 KANSL1 PIM2 PLK2 HPDL SCAND1 MAPKBP1 EDC3 NCOA7 PARPBP B4GALT4
PPFIA4 ING1 GOLPH3L KHDRBS3 SPATA1 RIC8A SYT8 MMP15 NMNAT3 SUPT3H IQCC SLC39A11 KIFC3 MRPS10 ZNF555 PEAK1 DCTPP1 PODXL2 NIPSNAP3A H2BC4 MRPS27 ANKRD13D HAUS1 RPL24 MTPN
FDFT1 ATG4C FAM174C MED27 MRPL21 PPIB LSM5 RABL6 TOP2A DDX51 MT2A MAPRE2 ISCA1 WDR62 KIF20B LRAT HYAL3 PHLDB1 SRI TNPO1 CORO6 SHARPIN ANKRD11 ABHD3 EXOSC8
NT5DC2 FAM120B TMEM259 TMEM179 LEF1 TUBGCP2 TIMELESS FBXO21 C1QC ING2 LTAP1 SLC71A1 HPS4 SYNGR3 MORF4L2 PCMTD1 PICALM DCDC2 MCM5 BMAL2 ZNF623 AP2M1 G3BP2 FAM76A VPS29
SUN2 PRRC1 TLCD2 DYRK1A ARPC3 ANG ZFYVE9 ZNF501 ZNF891 LHX4 CARHSP1 EVL ZNF175 RPL13A MICOS10 DNASE1 ULK4 HMBS TMEM121 THBS1 B4GALNT1 EWSR1 ZNF318 REEP6 TOR1A
METTL23 ANKMY2 KYAT1 FBXO5 TECPR2 MCM3AP ITPRIP RADX RBM11 ANKIB1 EOLA1 ILKAP SAFB2 LARP4 TEAD3 E2F8 ELAC1 CYB561D1 PXT1 LTB4R REEP3 UMPS DOC2A ANKRD18B COG4
YBEY SNAI1 EPS8 POLR2C ZNF285 RPL22 DENND1A PHACTR4 TMEM87B UBE2G2 ACAT1 RAB42 PRSS45P PHF20L1 CCDC121 KCNC3 FRYL PIK3CB IFI27L1 RAB11FIP5 SERPINB1 ZNF496 CHERP ASPH NABP2
CKB DNAAF8 PRPF40A MEX3D B4GAT1 ADCY3 ZNF511 KIF13A NDUFAF6 HMGA2 SDSL DCTN5 MACROD1 TMEM267 PLPP6 ACBD5 LMBR1 ARID4A PPP2R3A CYB5R4 FBXW5 RTEL1-TNFRSF6B BTAF1 MAP3K10 ZBTB3
CDKN2AIP HSPA1L MEGF8 NFKBID DUS1L ZIK1 HERC5 GCHFR NONO WDR53 FBXO38 CDS2 EIF2AK4 NXF1 SKIDA1 ZNF273 ACOT13 ZBTB48 CELF6 KDM7A SLF1 RNF19B TMEM69 SIX5 CYP1B1
NTPCR RNF121 OSTF1 TMEM101 UTP14A COG3 NSA2 SOWAHD LYRM7 ALOX12 POU2F2 SNRNP70 TNRC6C LSM4 PTRH1 ZNF263 NUP133 KBTBD3 LMLN PEX11B XTBD1 FGF12 TSPAN14 GTF3C1 ZNF726
STAR ZFAND2A FLAD1 KCNG3 PYCR1 CYP1A1 ZCRB1 UBE2D2 SMIM13 FKBP5 NDFIP1 DOK2 ACY1 INO80C UNC79 EHHADH EP400P1 CHMP4B CEP350 SEC61A2 EPC1 ZNF3 GALNT3 THAP4 KLF4
MATCAP2 EBF1 NOSIP MAP3K3 FAM227A ZNF18 TTC9C KCTD3 SDCBP OSBPL3 SAMD13 WHRN TARBP1 EEF1AKMT4-ECE2 KAT7 IQGAP2 SLC39A7 UBE2V1 SLC19A1 PPWD1 CCDC137 OSBPL8 FBXO16 POLR1D GCNT1
ALDH16A1 PRTFDC1 SPAG1 TRAPPC2B OTUD7B GPC6 PCK2 PSMG1 RNF227 PTPN23 PAIP2 IFI6 HAUS3 PIN4 BDP1 ADAM29 EFCAB11 CYTIP EEF1G TMEM165 BRME1 CLP1 HMBOX1 HAUS5 E2F4
NCAPD2 IGLC1 CLTA SRSF10 ZNF101 SH3RF2 SSPOP AFF1 CHAC1 GLMP USPL1 CALB2 SC5D CD46 CGRRF1 PDXDC1 OAS3 DHX37 CEP162 LANCL1 CDK4 KBTBD8 POLK PASK ATP5MC1
SPTLC2 MED13L YTHDC1 EFCAB13 IREB2 ERGIC2 ZNF142 VPS37D ZNF620 ASAH2B CHPT1 SFT2D2 CCND1 PALLD LIMK2 CDCA3 HAUS7 AAAS DYM C7orf57 MAD2L1 EMG1 TTC28 HMCES PUS3
APBB3 NR1H2 ZNF169 SELENOW NSL1 SIPA1 CRB3 STUM KMT5B ATXN2 TARBP2 RRAS RPS25 WDR6 RAD9A ARHGAP26 UTP23 PGD SSBP1 ATAD2 CFAP418 HSPA9 RNFT1 SNAPC2 ALDH5A1
PHF20 STT3A MOCS2 WAC TMTC3 EGR1 NUP205 PHB1 DHFR ERMARD NMNAT1 C2orf68 PCLAF CCDC175 EXOSC4 FER OIP5 GPCPD1 CUL1 UNC45B CSNK1G2 RFC3 RMP64 EID2B UPP1
ERCC5 USP20 DKK1 ZNF100 AP1AR TBC1D2 ELF2 NPTN LHX2 MRS2 TTC3 SCOC FGF18 QRSL1 COA1 EBP GNG4 ERMAP AGPS QPCTL TMEM42 ARL16 F12 DNAI7 SH3YL1
PPIG KLHL32 SCMH1 DNAJC3 KIFC1 NUDT15 FAM53B RAB5C PSMB4 TRAM1 NDUFAF2 SNIP1 CLASRP TMBIM6 HCFC1R1 EMC9 AOPEP AP3M2 ILF3 ORMDL1 SH3PXD2B CHCHD7 RETSAT ZSCAN31 BAZ2B
KCNE2 MCM4 SPRY4 MYO1C SMCO4 DTWD2 FAM222B FIZ1 ATPSCKMT PURG AGPAT5 SUV39H1 POLR3B CNKSR2 SMURF2 RPS2 TIAM1 TM9SF3 RNF141 EIF2AK1 ATM ARHGEF28 CNBD2 ZSWIM4 RBM7
CRAT SRSF1 ID1 STIP1 JMJD4 NCAPD3 ANO7 VCPIP1 ZNF764 ZNF582 EPHA10 MBD6 GAB2 UNC50 TLN2 KIF22 SFSWAP ALCAM ZNF598 SPC24 MYO5C PTGES3 CALM1 MOGS LYPD6B
PHF1 FAM161A N4BP3 PLOD2 BIN1 HNRNPU PRELID1 UFL1 SAP30L GNAQ CUL5 BRSK2 SLX9 SAMHD1 KNSTRN TAB3 BRMS1L PLGRKT XPC H1-4 PSMD12 GPN3 CIB2 FAM24B PROSER3
RABGAP1L VPS33B PHAF1 PISD TTC33 TGFBR3 DSCC1 ZSCAN16 LMNB2 RAD54L NAA11 ANAPC16 MCUR1 VPS4A SPTBN1 TXNDC15 SLC2A9 TMEM82 NECAB3 HDGF LMNB1 ZNF75A STAM NFATC2IP INTS9
SF3A3 ACP1 SNRPG ARL1 SLC39A1 FAM219A HSDL1 ASXL1 BLTP3A FRG1 FAM107A SHMT1 ZMAT1 ANKRD13C DPM2 ZNF423 NUP88 ETFB IRF7 WDR1 CKLF ESCO1 SNX8 MBNL3 RMI2
NUP43 ANKRD54 C2orf92 SEMA3G VSIG10 ZNF12 GTPBP3 RECQL5 RPIA HEG1 SPRED2 TRUB2 C14orf93 NR2C2AP SLC33A2 ZNF561 KPNA3 EFL1 PLEKHF2 PPIF HNRNPAB MNAT1 PPM1M
